GO term: regulation of DNA stability
Species: Sus scrofa
Database: Gene Ontology annotations
Description: Any process that modulates the stability of DNA.
Identifier: GO:0097752
Parent terms: is a regulation of biological quality
Aspect: biological process
Evidence codes: IEA electronic annotation; ISS sequence or structural similarity

Genes annotated directly (4):
- DDI1 (DNA damage inducible 1 homolog 1): involved in, IEA
- DDIAS (DNA damage induced apoptosis suppressor): involved in, IEA
- RSC1A1 (regulator of solute carriers 1): involved in, IEA
- RTF2 (replication termination factor 2): involved in, IEA; ISS
